# mitochondrial permeability transition pore complex

Organism: Macaca mulatta
Source: Gene Ontology annotations
Aspect: cellular component
Evidence codes: IBA biological aspect of ancestor; IEA electronic annotation; ISS sequence or structural similarity

A protein complex that connects the inner and outer membranes of animal mitochondria and acts as a pore that can open transiently to allow free diffusion of solutes between the mitochondrial matrix and the cytosol. The pore complex is formed of the voltage-dependent anion channel (VDAC), the adenine nucleotide translocase (ANT) and cyclophilin-D (CyP-D).

Genes annotated directly (7):
- BAX (BCL2 associated X, apoptosis regulator): part of, ISS
- LOC719811 (ADP/ATP translocase 3): part of, IBA
- PPIF (peptidylprolyl isomerase F): part of, IBA; IEA
- SLC25A31 (solute carrier family 25 member 31): part of, IBA; IEA
- SLC25A4 (solute carrier family 25 member 4): part of, IEA; IBA
- SLC25A43 (solute carrier family 25 member 43): part of, IBA
- SPG7 (SPG7 matrix AAA peptidase subunit, paraplegin): part of, IEA

Identifier: GO:0005757
Synonyms: mitochondrial PT pore complex; MPTP complex
Parent terms: is a pore complex; is a mitochondrial protein-containing complex; part of mitochondrial envelope
